early endosome membrane (GO:0031901)
Caenorhabditis elegans, WormEnrichr library GO Cellular Component GeneRIF

Set type: genes linked to the term through PubMed papers that mention both

Genes (92):
- cpx-1 (Putative complexin-1)
- unc-18 (Acetylcholine regulator unc-18)
- unc-31 (Calcium-dependent secretion activator)
- ral-1 (small monomeric GTPase)
- lin-18 (Inactive tyrosine-protein kinase RYK)
- mom-5 (Protein mom-5)
- cnt-1 (ANK_REP_REGION domain-containing protein;Arf-GAP with coiled-coil, ANK repeat and PH domain-containing protein 2;Truncated cnt-1)
- num-1 (Numb-related protein 1;PID domain-containing protein)
- rab-5 (small monomeric GTPase)
- sec-10 (Exocyst complex component 5)
- lin-2 (Protein lin-2)
- unc-16 (JNK-interacting protein)
- cam-1 (Tyrosine-protein kinase receptor cam-1)
- fcho-1 (FCH domain only protein 2)
- unc-60 (Actin-depolymerizing factor 2)
- rab-3 (Ras-related protein Rab-3)
- lgg-2 (Protein lgg;Protein lgg-2)
- amph-1 (Amphiphysin)
- ehbp-1 (EH domain-binding protein 1)
- lst-4 (PX domain-containing protein;Sorting nexin lst-4)
- cccp-1 (CARD domain-containing protein)
- vps-34 (Phosphatidylinositol 3-kinase catalytic subunit type 3)
- apg-1 (AP-1 complex subunit gamma)
- apl-1 (Amyloid-beta-like protein)
- sand-1 (Vacuolar fusion protein MON1 homolog)
- rab-6.2 (Ras-related protein rab-6.2)
- sep-1 (Separin homolog sep-1)
- tbc-8 (Rab GTPase-activating protein tbc-8)
- snx-1 (PX domain-containing protein)
- gop-1 (Protein CLEC16A homolog)
- vps-39 (CNH domain-containing protein;Vacuolar protein sorting-associated protein 39 homolog)
- sar-1 (Small COPII coat GTPase SAR1)
- sam-4 (BLOC-1-related complex subunit 5)
- pkc-3 (Protein kinase C-like 3)
- vps-33.2 (Vacuolar protein sorting-associated protein 33B)
- ced-10 (Ras-related protein ced-10)
- unc-41 (Putative stoned B-like protein)
- syd-2 (Liprin-alpha)
- tom-1 (Lethal giant larvae homologue 2 domain-containing protein;V-SNARE coiled-coil homology domain-containing protein)
- atg-9 (Autophagy-related protein 9)
- plr-1 (putative E3 ubiquitin-protein ligase plr-1)
- nab-1 (Neurabin-1)
- arl-8 (ADP-ribosylation factor-like protein 8B)
- ist-1 (IRS-type PTB domain-containing protein)
- sid-5 (Systemic RNA interference defective protein 5)
- arx-7 (Actin-related protein 2/3 complex subunit 5)
- par-5 (14-3-3 domain-containing protein;14-3-3-like protein 1)
- exoc-7 (Exocyst complex component 7)
- eat-17 (Rab GTPase-activating protein eat-17)
- sid-2 (Systemic RNA interference defective protein 2)
- exoc-8 (Exocyst component Exo84 C-terminal domain-containing protein;PH domain-containing protein)
- tbc-2 (PH domain-containing protein)
- rab-11.1 (Ras-related protein rab-11.1)
- cnb-1 (EF-hand domain-containing protein;Protein phosphatase 2B regulatory subunit cnb-1)
- unc-10 (Rab-3-interacting molecule unc-10)
- vps-33.1 (Vacuolar protein sorting-associated protein 33A)
- tat-5 (Phospholipid-transporting ATPase;putative phospholipid-transporting ATPase tat-5)
- rbf-1 (Rabphilin-1)
- rab-10 (Ras-related protein Rab-10)
- sec-22 (Vesicle-trafficking protein SEC22b)
- sma-10 (Leucine-rich repeats and immunoglobulin-like domains protein sma-10)
- rab-7 (Ras-related protein Rab-7a)
- snt-1 (C2 domain-containing protein;Synaptotagmin-1)
- sorf-2 (Suppressor of organelle fusion 2)
- sur-6 (Serine/threonine-protein phosphatase 2A regulatory subunit sur-6)
- aex-6 (small monomeric GTPase)
- dnpp-1 (Aspartyl aminopeptidase)
- tat-1 (Phospholipid-transporting ATPase tat-1)
- cla-1 (Protein clarinet)
- sng-1 (Synaptogyrin homolog 1)
- lgg-1 (Protein lgg-1)
- rabx-5 (Rab5 GDP/GTP exchange factor)
- unc-36 (Voltage-dependent calcium channel unc-36)
- pkc-2 (Protein kinase C;Protein kinase C-like 2)
- unc-43 (Calcium/calmodulin-dependent protein kinase II association-domain domain-containing protein;Calcium/calmodulin-dependent protein kinase type II)
- unc-104 (Kinesin-like protein unc-104)
- sma-6 (Serine/threonine-protein kinase receptor sma-6)
- bec-1 (Beclin homolog)
- ccm-3 (Programmed cell death protein 10 homolog)
- hid-1 (Protein HID1)
- unc-13 (Phorbol ester/diacylglycerol-binding protein unc-13;Protein kinase C)
- pbo-1 (EF-hand domain-containing protein)
- lrk-1 (Leucine-rich repeat serine/threonine-protein kinase 1)
- unc-108 (Ras-related protein Rab-2)
- par-1 (Serine/threonine-protein kinase par-1)
- ccz-1 (Vacuolar fusion protein CCZ1 homolog)
- sorf-1 (Suppressor of organelle fusion 1)
- unc-57 (Endophilin-A homolog)
- nhx-2 (Na(+)/H(+) exchanger protein 2)
- rei-1 (Guanine nucleotide exchange factor rei-1)
- vps-29 (Vacuolar protein sorting-associated protein 29)
- unc-2 (Voltage-dependent calcium channel type A subunit alpha-1)
